Organism: Homo sapiens
Source: DSigDB
Evidence: ChEMBL activity

Targets (2):
- CYP3A4 (cytochrome P450 family 3 subfamily A member 4): AC50 12589.2 nM; Potency 12589.3 nM
- KDM4E (lysine demethylase 4E): Potency 15848.9 nM

Compound: L-3,5-Dihydroxyphenylglycine
